poly(A)+ mRNA export from nucleus
Homo sapiens, Gene Ontology annotations

The directed movement of poly(A)+ mRNA out of the nucleus into the cytoplasm.

Identifier: GO:0016973
Synonyms: poly(A) mRNA export from nucleus; poly(A)+ mRNA export from cell nucleus; poly(A)+ mRNA export out of nucleus; poly(A)+ mRNA transport from nucleus to cytoplasm; poly(A)+ mRNA-nucleus export
Parent terms: is a mRNA export from nucleus
Aspect: biological process
Evidence codes: IBA biological aspect of ancestor; IDA direct assay; IEA electronic annotation; IMP mutant phenotype

Genes annotated directly (8):
- MCM3AP (minichromosome maintenance complex component 3 associated protein): involved in, IMP PMID:23591820
- PABPN1 (poly(A) binding protein nuclear 1): involved in, IMP PMID:19364924
- PCID2 (PCI domain containing 2): involved in, IMP (has input MAD2L1) PMID:20870947; IBA
- THOC2 (THO complex subunit 2): involved in, IDA PMID:22928037; IBA
- ENY2 (ENY2 transcription and export complex 2 subunit): involved in, IMP PMID:23591820; IBA
- POLDIP3 (DNA polymerase delta interacting protein 3): involved in, IDA PMID:22928037; IBA; IEA
- GLE1 (GLE1 RNA export mediator): involved in, IEA; IBA
- ZC3H11A (zinc finger CCCH-type containing 11A): involved in, IMP PMID:22928037; IBA

Genes annotated directly: involved in, IBA (18):
- NXF2 (nuclear RNA export factor 2)
- DDX19B (DEAD-box helicase 19B)
- NXF5 (nuclear RNA export factor 5)
- NUP93 (nucleoporin 93)
- NUP160 (nucleoporin 160)
- ZC3H11D (zinc finger CCCH-type containing 11D)
- SARNP (SAP domain containing ribonucleoprotein)
- RAN (RAN, member RAS oncogene family)
- DDX25 (DEAD-box helicase 25)
- ZC3H11C (zinc finger CCCH-type containing 11C)
- NXT2 (nuclear transport factor 2 like export factor 2)
- NXF3 (nuclear RNA export factor 3)
- ZC3H11B (zinc finger CCCH-type containing 11B)
- NXF1 (nuclear RNA export factor 1)
- NUP133 (nucleoporin 133)
- DDX19A (DEAD-box helicase 19A)
- IWS1 (interacts with SUPT6H, CTD assembly factor 1)
- NXT1 (nuclear transport factor 2 like export factor 1)
